free fatty acid 2-hydroxylase activity
Gallus gallus, Gene Ontology annotations

Catalysis of the reaction: a 1,2-saturated fatty acid + 2 Fe(II)-[cytochrome b5] + 2 H+ + O2 = a (R)-2-hydroxy fatty acid + 2 Fe(III)-[cytochrome b5] + H2O. Note that the substrate is a free fatty acid, not a fatty acyl chain within a sphingolipid.

Identifier: GO:0120520
Parent terms: is a fatty acid 2-hydroxylase activity
Aspect: molecular function
Evidence codes: IEA electronic annotation

Genes annotated directly (1):
- FA2H (fatty acid 2-hydroxylase): enables, IEA
